Gene list: Wolff-Parkinson-White syndrome
Species: Homo sapiens
Database: Enrichr library Rare Diseases GeneRIF ARCHS4 Predictions
Set type: genes associated with a disease
Resource: https://www.ncbi.nlm.nih.gov/gene/about-generif

Genes (200):
ALPK2, PLEKHM2, CORO6, ACTN2, SMPX, SMYD1, ARHGAP31, RPL7P3, SGCA, SYPL2, PPTC7, AGL, CEBPB, CCRL2, PLPP7, TECRL, SLC25A4, PYGM, LRRC14B, FHL2, POPDC2, CASQ1, ASB10, PTP4A3, MB,
GPR84, CMYA5, PTGS2, SHISA4, TNNC1, DENND5A, PEBP4, GYS1, MYOZ2, FABP3, CKMT2, POPDC1, TRIM54, SLN, TNNT2, PGM5, TMOD1, NMRK2, ATP2A2, PDE4DIP, DES, TNIP1, NEXN, MYBPC3, MEF2A,
CH17-472G23.4, TTN, SOCS3, LMOD2, CKM, MYOCD, PLN, HIPK3, TRIM63, SMTNL2, LDB3, SNTA1, PDLIM5, CXCL3, MYOM1, MMP19, UNC45B, ANKRD1, SPHK1, ZBTB47, TNFAIP2, RPL3L, MRAS, IL1B, WI2-1896O14.1,
MAPKAPK2, KLHL41, TICAM1, ZC3H12A, HSPB7, RHOQ, PRKACA, SYNPO2L, PERM1, MYH7, FOSL2, KLHL38, TNF, SGCG, SH3BGR, AMPD1, DCAF6, IER3, MYOM3, ICAM1, AC013461.1, MYOT, ACSL1, MYBPC2, FHL1,
TCAP, MFN2, SAMD4A, PPP1R3C, MYPN, COX6A2, SMCO1, CASQ2, RP11-415I12.2, HSPB6, XIRP1, LAMA2, KIF13A, SPEG, CLIC5, C10orf71, AMPD3, FHL3, RBM24, JPH2, SOD2, ADPRHL1, FYCO1, SYNM, IRAK2,
SVIL, DHRS7C, HSPB3, CACNA1S, RNF19B, MLIP, DUSP3, KLHL31, MYL7, LRRC39, TNNI1, PFKFB3, MYOZ1, MYOM2, MYL3, SIRPA, GPD1L, SYNPO, ASB2, ENO3, EHD1, NRAP, RRAD, NINJ1, OBSCN,
MAP4, HSPB8, KLF9, SCN5A, COQ8A, RYR2, OGDH, TRDN, SLC41A1, MYZAP, TMOD4, NEBL, SPSB1, XIRP2, APOBEC2, CSRP3, CTNNA3, FBXO32, MYO18B, NPPA, PALM2AKAP2, SERPINB2, PGAM2, MYO18A, ATP2A1,
ADSS1, FITM1, TNNI3, TOM1, TPM2, PPP1R12B, CXCL1, FHOD3, ATP13A3, PPP1R3A, HHATL, MYH6, HRC, PLAUR, FBXO40, TRIP10, IL1RN, TXLNB, SRL, NPY6RP, MYL4, OPTN, ALPK3, STYXL2, PDLIM3
